Module: TBA (M249)
Species: Homo sapiens
Database: Blood transcription modules (Li and others, 2014)

Genes (10):
CD300LG LEP HS2ST1 ANKRD44 CIDEC JHY PLIN4 TIMP4 LY75 LOC339524
